Set: Gall bladder cancer
Species: Homo sapiens
Database: Enrichr library Rare Diseases AutoRIF Gene Lists
Set type: genes associated with a disease
Resource: https://amp.pharm.mssm.edu/geneshot/

Genes (107):
- ABCG2 (ATP binding cassette subfamily G member 2 (JR blood group))
- ABO (ABO, alpha 1-3-N-acetylgalactosaminyltransferase and alpha 1-3-galactosyltransferase)
- ADM (adrenomedullin)
- AFP (alpha fetoprotein)
- AGA (aspartylglucosaminidase)
- AIP (AHR interacting HSP90 co-chaperone)
- ANG (angiogenin)
- APC (APC regulator of Wnt signaling pathway)
- ARID1A (AT-rich interaction domain 1A)
- ASL (argininosuccinate lyase)
- BAD (BCL2 associated agonist of cell death)
- BAX (BCL2 associated X, apoptosis regulator)
- BCL2 (BCL2 apoptosis regulator)
- BCR (BCR activator of RhoGEF and GTPase)
- BID (BH3 interacting domain death agonist)
- BIRC5 (baculoviral IAP repeat containing 5)
- BRAF (B-Raf proto-oncogene, serine/threonine kinase)
- BRCA1 (BRCA1 DNA repair associated)
- BRCA2 (BRCA2 DNA repair associated)
- BTC (betacellulin)
- CASP3 (caspase 3)
- CASP8 (caspase 8)
- CCK (cholecystokinin)
- CD34 (CD34 molecule)
- CD4 (CD4 molecule)
- CD44 (CD44 molecule (IN blood group))
- CD68 (CD68 molecule)
- CDH1 (cadherin 1)
- CDKN1A (cyclin dependent kinase inhibitor 1A)
- CDKN1B (cyclin dependent kinase inhibitor 1B)
- CDKN2A (cyclin dependent kinase inhibitor 2A)
- CDX2 (caudal type homeobox 2)
- CEACAM5 (CEA cell adhesion molecule 5)
- COIL (coilin)
- CRP (C-reactive protein)
- CTNNB1 (catenin beta 1)
- CYP1A1 (cytochrome P450 family 1 subfamily A member 1)
- DCC (DCC netrin 1 receptor)
- EGF (epidermal growth factor)
- EGFR (epidermal growth factor receptor)
- EPCAM (epithelial cell adhesion molecule)
- ERBB2 (erb-b2 receptor tyrosine kinase 2)
- FAP (fibroblast activation protein alpha)
- FGFR2 (fibroblast growth factor receptor 2)
- FHIT (fragile histidine triad diadenosine triphosphatase)
- FOXP3 (forkhead box P3)
- GAL (galanin and GMAP prepropeptide)
- GAN (gigaxonin)
- GBA1 (glucosylceramidase beta 1)
- GEM (GTP binding protein overexpressed in skeletal muscle)
- GPI (glucose-6-phosphate isomerase)
- GSTM1 (glutathione S-transferase mu 1)
- HCCS (holocytochrome c synthase)
- HGF (hepatocyte growth factor)
- HIF1A (hypoxia inducible factor 1 subunit alpha)
- HP (haptoglobin)
- HPD (4-hydroxyphenylpyruvate dioxygenase)
- IDE (insulin degrading enzyme)
- IDH1 (isocitrate dehydrogenase (NADP(+)) 1)
- INHA (inhibin subunit alpha)
- ITCH (itchy E3 ubiquitin protein ligase)
- KIN (Kin17 DNA and RNA binding protein)
- KIT (KIT proto-oncogene, receptor tyrosine kinase)
- KRAS (KRas proto-oncogene, GTPase)
- KRT20 (keratin 20)
- KRT7 (keratin 7)
- KY (kyphoscoliosis peptidase)
- MARCO (macrophage receptor with collagenous structure)
- MGMT (O-6-methylguanine-DNA methyltransferase)
- MKI67 (marker of proliferation Ki-67)
- MLH1 (mutL homolog 1)
- MMP2 (matrix metallopeptidase 2)
- MMP9 (matrix metallopeptidase 9)
- MSC (musculin)
- MSH2 (mutS homolog 2)
- MTOR (mechanistic target of rapamycin kinase)
- MUC1 (mucin 1, cell surface associated)
- MUC2 (mucin 2, oligomeric mucus/gel-forming)
- MUC4 (mucin 4, cell surface associated)
- MUC5AC (mucin 5AC, oligomeric mucus/gel-forming)
- MUC6 (mucin 6, oligomeric mucus/gel-forming (gene/pseudogene))
- MVD (mevalonate diphosphate decarboxylase)
- MYC (MYC proto-oncogene, bHLH transcription factor)
- NME1 (NME/NM23 nucleoside diphosphate kinase 1)
- NMS (neuromedin S)
- NODAL (nodal growth differentiation factor)
- OAT (ornithine aminotransferase)
- PCNA (proliferating cell nuclear antigen)
- PGC (progastricsin)
- PIK3CA (phosphatidylinositol-4,5-bisphosphate 3-kinase catalytic subunit alpha)
- PIP (prolactin induced protein)
- PLG (plasminogen)
- POR (cytochrome p450 oxidoreductase)
- PROM1 (prominin 1)
- PTEN (phosphatase and tensin homolog)
- PTGS2 (prostaglandin-endoperoxide synthase 2)
- PTS (6-pyruvoyltetrahydropterin synthase)
- REN (renin)
- SMAD4 (SMAD family member 4)
- SRC (SRC proto-oncogene, non-receptor tyrosine kinase)
- STAT3 (signal transducer and activator of transcription 3)
- TGFB1 (transforming growth factor beta 1)
- TNF (tumor necrosis factor)
- TP53 (tumor protein p53)
- VEGFA (vascular endothelial growth factor A)
- VEGFC (vascular endothelial growth factor C)
- VIP (vasoactive intestinal peptide)
